hereditary night blindness
Homo sapiens, DISEASES (Jensen lab), knowledge channel; confidence from 1 to 5

Identifier: DOID:8498
Synonyms: congenital night blindness; Oguchi's disease; Oguchi disease; Stationary night blindness, Oguchi type
Parent terms: is a night blindness; is a Hereditary Eye Diseases
Child terms with annotated genes: congenital stationary night blindness (15)

Genes annotated directly (1):
- CABP4 (calcium binding protein 4): confidence 5, MedlinePlus

Genes annotated directly: confidence 4, UniProtKB-KW (9):
- GRK1 (G protein-coupled receptor kinase 1)
- RHO (rhodopsin)
- GNB3 (G protein subunit beta 3)
- GUCY2D (guanylate cyclase 2D, retinal)
- CACNA1F (calcium voltage-gated channel subunit alpha1 F)
- SAG (S-antigen visual arrestin)
- NYX (nyctalopin)
- PDE6B (phosphodiesterase 6B)
- GNAT1 (G protein subunit alpha transducin 1)

Genes annotated directly: confidence 5, MedlinePlus | confidence 4, UniProtKB-KW (5):
GPR179, GRM6, LRIT3, SLC24A1, TRPM1
